MMV396705
Homo sapiens, Probes & Drugs

Targets (5):
- ALDH1A1 (aldehyde dehydrogenase 1 family member A1): biochemical pActivity 6.6
- RORC (RAR related orphan receptor C): biochemical pActivity 4.7
- AMPC: biochemical pActivity 4.1
- KMT2A (lysine methyltransferase 2A): biochemical pActivity 4.4
- MEN1 (menin 1): biochemical pActivity 4.4
